# HP4 (Heterochromatin protein 4)

Organism: Drosophila melanogaster
Source: ChIP-Atlas target genes
Method: ChIP-seq peaks within 1 kb of the transcription start site, averaged over public experiments; at most 1,000 genes are listed

Genes ranked by mean peak score (109):
ORY, CG14448, CG12581, CheB93b, alpha-Man-IIb, CG17698, dachs, CheA29a, CG43711, CG34253, Eglp4, Moe, ro, T48, lobo, Ste12DOR, mRpL13, CG10602, His2B:CG33910, His2B:CG33908, His2B:CG33906, His2B:CG33904, His2B:CG33902, His2B:CG33900, His2B:CG33898,
His2B:CG33896, His2B:CG33894, His2B:CG33892, His2B:CG33890, His2B:CG33888, His2B:CG33886, His2B:CG33884, His2B:CG33882, His2B:CG33880, His2B:CG33878, His2B:CG33876, His2B:CG33874, His2B:CG33872, His2B:CG33870, toc, Rtnl1, Axs, beat-Ia, His4:CG33909, His4:CG33905, His4:CG33903, His4:CG33901, His4:CG33889, His4:CG33887, His4:CG33885,
His4:CG33883, His4:CG31611, His3:CG33866, His3:CG33863, His3:CG33860, His3:CG33857, His3:CG33854, His3:CG33851, His3:CG33848, His3:CG33845, His3:CG33842, His3:CG33839, His3:CG33836, His3:CG33833, His3:CG33815, His3:CG33812, His3:CG33809, His3:CG33806, His3:CG33803, His3:CG31613, Hml, CG3407, Ubi-p63E, CG8861, SteXh:CG42398,
Muc26B, CG3894, CG12848, CG14990, CYLD, InR, CG6465, dpr2, Hsp70Ba, Ald1, His2A:CG33865, His2A:CG33862, His2A:CG33850, His2A:CG33847, His2A:CG33844, His2A:CG33841, His2A:CG33838, His2A:CG33835, His2A:CG33832, His2A:CG33808, Ilp5, Arp2, Pfk, His1:CG33813, His1:CG31617,
shot, JYalpha, Glyp, Eip75B, mew, Oseg2, CG15742, CG6592, CG31279
